Organism: Drosophila melanogaster
Source: Alliance of Genome Resources disease annotations
Evidence codes: IEA electronic annotation

Associated genes (1):
- Bap170 (Brahma associated protein 170kD): implicated via orthology, IEA based on ARID2 (Hsa)

Disease: Coffin-Siris syndrome 6
A Coffin-Siris syndrome that is characterized by short stature, sparse hair, mild to severe intellectual disability, coarse facial features, and variable behavioral anomalies and that has material basis in heterozygous mutation in the ARID2 gene on chromosome 12q12.
Identifier: DOID:0080297
Synonyms: ARID2-RELATED BAFOPATHY; ARID2-RELATED CONDITION; ARID2-RELATED DISORDERS; CSS6
Parent terms: is a Coffin-Siris syndrome
